Organism: Danio rerio
Source: FishEnrichr library GO Biological Process GeneRIF Predicted zscore
Set type: genes predicted for the term from their co-expression with genes already linked to it

Genes (66):
ackr3b, ajuba, alcamb, amotl2a, arf1, boc, cad, cdh2, cdon, cemip2, col18a1a, col4a5, creb3l2, ctnna1, dld, dlx3b, dtnba, dusp6, dvl2, elavl1a, ephb4b, etv4, fbl, fbn3, fgf3,
fgfr1a, frem1b, fzd2, fzd7a, gata6, gli2a, gli2b, gpc4, gspt1l, id1, igf2bp1, inppl1a, ism1, jam3b, krt8, lamb1a, mthfd1b, myh10, net1, panx1a, pard6gb, pcna, pes1, plod1a, plxnb2a.1,
prpf8, rab11a, rock2a, ror2, sae1, sdc2, slc16a1b, smarca4a, smo, tp53bp2a, vangl2, vclb, wls, wnt5b, yap1, ybx1

Gene list: regulation of ossification (GO:0030278)
